Organism: Homo sapiens
Source: Harmonizome dataset GeneRIF Biological Term Annotations
Set type: biological term
Association: gene-biological term associations from literature-supported statements describing functions of genes
Measurement: association by literature curation

Genes (14):
BRCA1, F2, FLT1, HMOX1, IL13, IL4, INS, KDR, LTA, PGF, PTGDR, SHMT1, TLR10, TNF

Gene list: births
